Organism: Mus musculus
Source: Alliance of Genome Resources disease annotations
Evidence codes: IEA electronic annotation

Associated genes (1):
- Lrp12 (low density lipoprotein-related protein 12): implicated via orthology, IEA based on LRP12 (Hsa)

Disease: amyotrophic lateral sclerosis type 28
An amyotrophic lateral sclerosis that is characterized by adult onset of slowly progressive limb muscle weakness and atrophy resulting in gait difficulties, loss of ambulation, and distal upper limb weakness and that has material basis in a heterozygous trinucleotide repeat expansion (CGG) in the 5-prime untranslated region of the LRP12 gene on chromosome 8q22.
Identifier: DOID:0081382
Synonyms: ALS28; amyotrophic lateral sclerosis 28
Parent terms: is a autosomal dominant disease; is a amyotrophic lateral sclerosis
